GO term: lateral element
Species: Sus scrofa
Database: Gene Ontology annotations
Description: A proteinaceous core found between sister chromatids during meiotic prophase.
Identifier: GO:0000800
Synonyms: axial element
Parent terms: is a cellular anatomical structure; part of synaptonemal complex
Aspect: cellular component
Evidence codes: IBA biological aspect of ancestor; IEA electronic annotation

Genes annotated directly (4):
- SYCP2L (synaptonemal complex protein 2 like): is active in, IBA
- KASH5 (KASH domain containing 5): is active in, IBA | located in, IEA
- SYCP2 (synaptonemal complex protein 2): is active in, IBA
- MEI4 (meiotic double-stranded break formation protein 4): is active in, IBA | located in, IEA

Genes annotated directly: located in, IEA (9):
- REC8 (REC8 meiotic recombination protein)
- SMC3 (structural maintenance of chromosomes 3)
- BLM (BLM RecQ like helicase)
- BRCA2 (BRCA2 DNA repair associated)
- SMC1B (structural maintenance of chromosomes 1B)
- BRCA1 (BRCA1 DNA repair associated)
- RPA1 (replication protein A1)
- DMC1 (DNA meiotic recombinase 1)
- STAG3 (STAG3 cohesin complex component)
